PMC10315853-JCMM-27-1806-s002.xls-shRNA SNHG1 VS CTR UP-Gene Id
Homo sapiens, Enrichr library Rummagene signatures

Study: PMC10315853
Set type: gene sets mined from supplementary tables of open-access papers
Resource: https://rummagene.com/

Labelled up (333):
A2M, ABCA3, ABCG1, ABHD1, ABLIM2, ADAM33, ADAMTSL1, ADCY5, ADGRV1, ADPRHL1, ALDH1A1, ANGPTL7, ANO9, AOC2, APOC1, APOE, AQP1, ARL5C, ARMCX5-GPRASP2, ARMH1, ASPNAT, ATOH7, ATP1A3, ATP8A1, AUTS2,
BCL7A, BICDL1, C1QL4, CA2, CACNA1H, CAMKMT, CAMSAP3, CAPN3, CARMIL2, CARMIL3, CASR, CATSPER1, CCDC3, CD14, CD207, CD36, CDC42EP2, CDHR3, CDKN1C, CDKN2A, CDKN2C, CDNF, CECR2, CELF6, CFAP161,
CFAP91, CFP, CHDH, CILP2, CNBD2, CNTNAP2, COL15A1, COL28A1, COL2A1, COL9A1, CORO2B, CORT, CPXM2, CRYBA2, CSPG5, CXCL1, CXCL2, CXCL3, CYBA, CYP39A1, CYP4F11, CYP4F12, CYP4F2, CYSRT1, DCAF4,
DCAF4L1, DCAF4L2, DHH, DIPK1B, DMKN, DNAJC12, DPYSL5, DRC1, DSC3, DSP, DYNLT2, EFNB3, ELN, EMID1, ENO4, EPB41L3, EPHB1, EVPL, FABP5, FABP5P3, FAF1, FAM167B, FAM20A, FBLIM1, FBXO2,
FGL2, FKBP1B, FLNC, FLT4, FMOD, FNDC11, FOXF1, FOXH1, FPGT-TNNI3K, FUOM, FXYD7, FYB1, GALNT3, GARIN5A, GDF1, GFI1B, GGT1, GGT2P, GGT3P, GGTLC1, GGTLC2, GGTLC3, GJB1, GLB1L2, GPD1,
GPRASP2, GRAP2, GRID2IP, HAND2, HEPACAM, HID1, HOOK1, HOXA13, HOXA7, HPS1, HS3ST4, IGF2BP1, IGFBP3, IGFBP4, IL12RB1, IL20RB, IL21R, IRS4, ITIH4, IZUMO4, JPH3, JUP, KANK3, KCNH3, KCNJ10,
KCNK15, KDR, KIF1A, KLF15, KLRG1, LGALS3, LGI3, LHFPL3, LINGO2, LMTK3, LPIN3, LRMDA, LRP3, LRRC24, LRRC73, LSMEM1, LY6G5C, LYRM9, MAP4K1, MAPK8IP2, MATN2, MDGA1, MERTK, MFSD2B, MKRN2OS,
MLXIPL, MMP23B, MORN3, MRPL23, MTARC1, MYCL, MYCLP1, MYH3, MYT1, NDUFC2, NDUFC2-KCTD14, NFE2, NHLH1, NIM1K, NKAIN3, NKPD1, NKX2-5, NNMT, NPAS1, NPB, NR1I2, NRIP2, NRN1, NTN5, NUP210,
OVGP1, PALM, PALM3, PAX6, PCSK1N, PCSK6, PEAR1, PEBP4, PEG3, PEX11G, PITX1, PKD2L2, PLAC9, PLCB2, PLXDC1, PMFBP1, PNCK, POU4F1, PRDM16, PRELP, PRKCQ, PRSS33, PTPRCAP, PTX3, RASD1,
RASL10B, RASL11A, RBPMS2, RCOR2, REP15, RGR, RGS10, RGS4, RHCE, RHD, RIMBP3, RIMBP3B, RIMBP3C, RNASE1, RPL3L, RPRM, RSPH9, RTBDN, RTN4R, RTN4RL1, SAA1, SAA2, SALL4, SCN7A, SEC14L5,
SERPINA3, SERPINF1, SFTPC, SH2B2, SIM2, SLAMF8, SLC12A5, SLC18A2, SLC24A2, SLC29A4, SLC2A4, SLC2A6, SLC38A3, SLC43A1, SLC44A3, SLC7A9, SMIM10, SMIM10L2A, SMIM10L2B, SMIM11, SNX22, SOD3, SPACDR, SPAG4, SPATC1,
SPINT2, SPON2, SSC4D, SSX1, SSX2, SSX2B, SSX3, SSX4, SSX4B, SSX5, SSX6P, SSX7, SSX8P, SSX9P, STAC2, STX1B, SYN2, TBX19, TCP10L, TEX22, TM4SF20, TMC6, TMEM145, TMEM151B, TNNI1,
TNNI3, TNNI3K, TPPP3, TRIM34, TRIM63, TSPAN10, TUBB4A, TYW1, TYW1B, UCN, USP2, UTS2B, VIL1, VSIR, WDR86, WNK2, WNT10A, WNT10B, XKR4, ZIC2, ZIC5, ZNF117, ZNF358, ZNF490, ZNF595,
ZNF708, ZNF716, ZNF718, ZNF726, ZNF728, ZNF732, ZNF90, ZP1
